Organism: Mus musculus
Source: miEAA, miRTarBase mature

microRNAs (2):
mmu-miR-15a-5p mmu-miR-3074-1-3p

microRNA set: Cbx4
